Solute carrier family 71 (SLC71)
Homo sapiens, HGNC gene groups

Identifier: HGNC group 2278
Parent terms: subgroup of Solute carrier families (SLC)

Members (3):
- SLC71A1 (solute carrier family 71 member 1)
- SLC71A2 (solute carrier family 71 member 2)
- SLC71A3P (solute carrier family 71 member 3, pseudogene)
